MP_ABNORMAL_CIRCADIAN_REGULATION_OF_HEART_RATE
Mus musculus, MSigDB 2026.2.Mm, Mammalian Phenotype Ontology

anomaly in the process in which an organism modulates its heart rate at different values with a regularity of approximately 24 hours

Exact source: MP:0011021

Members (6):
Bmal1, Clock, Idua, Npy2r, Ptgs1, Tph2
